double-strand break repair via synthesis-dependent strand annealing
Sus scrofa, Gene Ontology annotations

SDSA is a major mechanism of double-strand break repair in mitosis which allows for the error-free repair of a double-strand break without the exchange of adjacent sequences. The broken DNA searches for and base pairs with a homologous region in an intact chromosome. DNA synthesis initiates from the 3' end of the invading DNA strand, using the intact chromosome as the template. Newly synthesized DNA is then displaced from the template and anneal with its complement on the other side of the double-strand break.

Identifier: GO:0045003
Parent terms: is a double-strand break repair via homologous recombination
Child terms with annotated genes: DNA recombinase assembly (7)
Aspect: biological process
Evidence codes: IBA biological aspect of ancestor; IEA electronic annotation

Genes annotated directly (4):
- FANCM (FA complementation group M): involved in, IBA
- HELQ (helicase, POLQ like): involved in, IBA; IEA
- RAD54L (RAD54 like): involved in, IBA
- XRCC3 (X-ray repair cross complementing 3): involved in, IBA

Further genes annotated to more specific terms (7):
- DMC1 (DNA meiotic recombinase 1)
- BRCA2 (BRCA2 DNA repair associated)
- RAD52 (RAD52 homolog, DNA repair protein)
- RAD51C (RAD51 paralog C)
- ZSWIM7 (zinc finger SWIM-type containing 7)
- SWSAP1 (SWIM-type zinc finger 7 associated protein 1)
- SPIDR (scaffold protein involved in DNA repair)
